# hsa-miR-4697-3p

Organism: Homo sapiens
Source: Harmonizome dataset TargetScan Predicted Conserved microRNA Targets
Set type: microRNA
Association: target gene-microRNA associations predicted using conserved miRNA seed sequences
Measurement: association by computational motif search

Genes (281):
RGSL1 GPM6B AEBP2 AMOT CCT3 MPZ CDS1 PRRC2C GOLGA1 THUMPD1 MESD CNOT2 PWWP2A UBE3B UBXN1 METAP1 ADGRB3 PDS5A ARFIP1 TSPAN5 TRIM3 ZCCHC8 SYT2 SIRT4 NALF2
ATP7A LBR MAFB UCP3 CBX1 FADS1 ELF5 COPS2 PAFAH1B1 BTBD7 DPF2 IL17RD SH2B3 STAT1 NCKIPSD ARRDC3 CCM2L MAP3K2 LRRC10 TPP1 GPR155 PIK3R3 PTGFRN NRAS ADAMTSL3
TMF1 PRPS2 CFAP91 NPC1 INO80E TMEM33 ECE1 SLC24A2 MAPT STAM HECA PLA2G4A ITPR2 USP32 EYA3 SOX5 ZPLD1 TSPAN9 DLL4 FYRD1 FOXP2 ESYT1 RFX7 USF1 CFAP44
C9orf40 MMD TMEM260 YTHDC2 ITPRID2 EIF4E3 ACTB STIMATE HSPA13 NLGN2 USP6 EBF3 MDGA2 SOX6 SIM1 HSPA4L CDK5R1 FAR1 KLHL21 SHISAL1 OTUD4 PGAM1 ADCY7 ZC3H12C FGFR2
GNA13 MAP3K4 RTP1 SRSF10 USP8 NKAIN1 HMGXB4 FAT1 CACUL1 ATG7 GDI1 SYAP1 KAT6A DOCK2 CCKBR RHOB CYP46A1 ABHD13 CYP26B1 ANTXR1 CA5B SLC37A3 ZNRF1 ZC3HAV1 LRCH4
DCBLD2 INPP5B MYBL1 SMAGP COPS8 PKNOX1 SLC8A1 LIF ZNF772 STYX ZBTB18 SLC39A13 NAA30 ZKSCAN8 TPM3 BRPF1 SIX4 SELENOT NUTF2 FKTN CCDC184 ACSL3 FBXO8 NUP210 TENT4B
ITGA5 TMEM9B PAX6 BLCAP FBXW7 EPAS1 BRINP3 NDP KPNA1 DCLRE1B KAT7 LYPD6 WDR43 CBX5 SNX27 NECTIN4 CCNT2 EXTL3 LONP2 TSHZ3 SP3 ELK4 ARPP19 LELP1 DCAF15
FOXO3 ERC1 LIFR RBMS2 PDE4D LMO2 MID1IP1 FHIP2A RUBCNL DDIT4 SNTN UBE2W ATP11A JMY CLDN2 FURIN CREB3L2 VAV3 CALML4 FOXN3 RIMS3 GPBP1 SMOC1 MYH10 MAP4
APOBEC4 TBC1D4 BCL2L2 KCNMA1 KMT2C VTI1A WNT4 LCOR PTBP2 KCNJ4 KANSL1L MAK WDR77 ARMC1 MOB3B EML4 SCD ZBTB7A NCS1 PAPOLB TNRC6B DRP2 HNMT HLF MBNL1
SYNCRIP ONECUT2 MPRIP NFIA BRD4 SMARCD1 SPRY3 NUCKS1 NLRC5 CARM1 CPEB4 E2F1 DSTYK C18orf54 ZNF507 IGF2BP1 ITGA3 PLP1 VAMP2 DNAJC6 ZEB1 ZBED4 MAF TLCD2 ATXN7L1
MMP16 TLK2 LPP ULK2 TRPS1 ARHGAP5 MITF RAB8B C17orf75 FAM199X TXLNG ZFX MLLT6 SV2B SPRED1 QKI FKBP5 PHIP POU2F1 STXBP4 HIPK2 PTAR1 ZXDC SECISBP2L OXSR1
ZCCHC14 SELENON KCTD12 NEXMIF STXBP5L BMP8A

Link: http://www.targetscan.org/cgi-bin/targetscan/vert_70/targetscan.cgi?mirg=hsa-miR-4697-3p
